# PD170007

Organism: Homo sapiens
Source: Probes & Drugs

Targets (4):
- MCL1 (MCL1 apoptosis regulator, BCL2 family member): biochemical pActivity 5.03
- BCL2L2 (BCL2 like 2): biochemical pActivity 4.9
- BCL2 (BCL2 apoptosis regulator): biochemical pActivity 5.01
- BCL2L1 (BCL2 like 1): covalent; biochemical pActivity 6.18; cellular pActivity 5.39
